Set: ska3
Species: Homo sapiens
Database: Harmonizome dataset GeneRIF Biological Term Annotations
Description: spindle and kinetochore associated complex subunit 3. This gene encodes a component of the spindle and kinetochore-associated protein complex that regulates microtubule attachment to the kinetochores during mitosis. The encoded protein localizes to the outer kinetechore and may be required for normal chromosome segregation and cell division. Alternative splicing results in multiple transcript variants. [provided by RefSeq, Oct 2009] (NCBI Entrez Gene Database, 221150)
Set type: biological term
Association: gene-biological term associations from literature-supported statements describing functions of genes
Measurement: association by literature curation

Genes (3):
SKA3, SKA2, SKA1
